Organism: Rattus norvegicus
Source: Gene Ontology annotations
Aspect: biological process
Evidence codes: IDA direct assay

Genes annotated directly (1):
- Cartpt (CART prepropeptide): involved in, IDA PMID:17187876

Further genes annotated to more specific terms (2):
- Chrm3 (cholinergic receptor, muscarinic 3)
- Sod2 (superoxide dismutase 2)

GO term: regulation of systemic arterial blood pressure by neurotransmitter
The regulation of blood pressure mediated by a neurotransmitter. A neurotransmitter is any of a group of substances that are released on excitation from the axon terminal of a presynaptic neuron of the central or peripheral nervous system and travel across the synaptic cleft to either excite or inhibit the target cell.
Identifier: GO:0003070
Parent terms: is a nervous system process involved in regulation of systemic arterial blood pressure; is a regulation of systemic arterial blood pressure mediated by a chemical signal
Child terms with annotated genes: regulation of systemic arterial blood pressure by acetylcholine (2)
